# hsa-miR-4714-3p

Organism: Homo sapiens
Source: Enrichr library TargetScan microRNA 2017
Set type: predicted targets of a microRNA
Resource: http://www.targetscan.org/

Genes (1899):
AADACL3, AADAT, AASS, ABCA1, ABCA10, ABCA3, ABCB10, ABCC9, ABCF2, ABCG2, ABHD15, ABHD2, ABHD5, ABITRAM, ABTB2, ABTB3, ACAP2, ACAT2, ACBD4, ACBD7, ACER2, ACOT13, ACOX1, ACTN2, ACTR1A,
ACVR2B, ADAMTS5, ADAMTSL3, ADARB1, ADARB2, ADAT2, ADCY1, ADCY6, ADCYAP1R1, ADD2, ADGRF2P, ADGRG4, ADGRL1, ADIPOQ, ADORA1, ADTRP, AFAP1L1, AFAP1L2, AFF1, AFF2, AFF4, AFG3L2, AGO4, AGPAT3, AGPAT4,
AGPAT5, AHCYL2, AHSG, AICDA, AIDA, AIPL1, AIRIM, AK2, AK3, AK4, AKAP11, AKAP19, AKAP6, AKT2, ALDH16A1, ALDH1A3, ALDH1L2, ALDOB, ALG10B, ALG9, ALS2, AMER1, AMMECR1L, AMOT, ANK3,
ANKEF1, ANKRD12, ANKRD23, ANKRD34C, ANKRD40, ANKS1B, ANO6, ANTXR2, AOC3, APBA1, APBB2, APCDD1L, APH1B, APLF, APOC3, APOLD1, ARFGAP2, ARFIP2, ARHGAP11A, ARHGAP26, ARHGAP32, ARHGAP42, ARHGAP5, ARHGEF10, ARHGEF7,
ARHGEF9, ARID3B, ARK2N, ARL1, ARL11, ARL8A, ARLN, ARMCX3, ARMCX6, ARRDC4, ARSA, ARSD, ARSJ, ASAP2, ASB1, ASCL1, ASTN2, ASXL2, ATF7, ATG12, ATG13, ATOH8, ATP5F1D, ATP5MF-PTCD1, ATP6V1C1,
ATP6V1F, ATP6V1G1, ATPAF1, ATRAID, ATRNL1, ATXN1L, ATXN7L1, ATXN7L3B, AXIN2, B3GNT2, B3GNT5, BAAT, BACH1, BACH2, BAG2, BCAT1, BCL11A, BCL11B, BCLAF3, BCO2, BDP1, BEND4, BEST1, BET1, BET1L,
BIVM, BLMH, BLNK, BLOC1S2, BLTP3A, BMPR2, BMS1, BOD1L1, BORCS8, BPIFB4, BPNT2, BRWD1, BTBD7, BTF3L4, BTN3A1, C11orf52, C12orf76, C14orf119, C1GALT1, C1orf115, C1orf185, C1orf21, C1orf74, C1QTNF3, C2CD4C,
C2orf69, C3orf70, C5orf22, C5orf24, C5orf63, C6orf120, C6orf89, C9orf163, CABP4, CACNA1C, CACNA1E, CACNB4, CACNG2, CACNG8, CADM1, CALCOCO2, CALD1, CALN1, CAMKK1, CANX, CAPN14, CASP8, CASQ2, CAVIN4, CBX5,
CCDC14, CCDC25, CCDC34, CCDC50, CCDC6, CCL13, CCL22, CCN4, CCNB1IP1, CCNE2, CCNL2, CCNT2, CCR5, CCSAP, CCSER1, CCSER2, CCT5, CD109, CD1D, CD244, CD2BP2, CD40LG, CD46, CD59, CD6,
CD69, CD84, CDADC1, CDC20B, CDC25A, CDC27, CDC42BPA, CDC42EP4, CDC42SE1, CDC6, CDCA4, CDCA5, CDH23, CDH3, CDHR1, CDK14, CDS1, CDS2, CDSN, CDV3, CELF1, CELF3, CEMIP2, CENPA, CENPN,
CENPU, CEP120, CEP126, CEP162, CEP350, CEP70, CEP97, CERS6, CFAP410, CFAP418, CFAP61, CFAP91, CFLAR, CFTR, CGNL1, CHAMP1, CHD2, CHDH, CHERP, CHID1, CHML, CHMP1A, CHMP5, CHORDC1, CHRNB2,
CHST11, CHST3, CHST6, CKAP2L, CLDN2, CLEC2D, CLMN, CLN6, CLN8, CLNS1A, CLOCK, CLSPN, CLTC, CLU, CMPK2, CNGB1, CNKSR3, CNOT6, CNOT6L, CNOT7, CNTN2, CNTNAP2, COG5, COL17A1, COL19A1,
COLGALT2, COMMD5, CORO2A, COX19, COX6C, CPD, CPNE3, CPSF6, CPSF7, CPT2, CRCP, CREB1, CREB3L2, CREBRF, CREBZF, CRIPTO, CRISP2, CRLS1, CRMP1, CRTC3, CRX, CSPG4, CSPP1, CSRNP3, CSRP1,
CTCF, CTDSP2, CTDSPL2, CTNNA2, CTNS, CTR9, CTSS, CTXN3, CUBN, CUL2, CUL4A, CXADR, CXCR6, CXorf38, CYCS, CYP11A1, CYP1B1, CYP27C1, CYREN, DAAM2, DAPK1, DAZAP2, DBT, DCAF1, DCAF10,
DCAF11, DCAF12L1, DCAF12L2, DCAF4L2, DCAKD, DCC, DCLRE1C, DCP1A, DCTN5, DCUN1D3, DCUN1D5, DDHD1, DDR1, DDX46, DDX47, DDX5, DDX51, DDX52, DDX6, DENND11, DENND4C, DENR, DERL1, DERL3, DESI2,
DGCR2, DGKB, DHX33, DIDO1, DIP2A, DIP2C, DIPK2A, DIXDC1, DKK2, DLAT, DLC1, DLG1, DLG2, DLG3, DLGAP2, DMBX1, DMRT1, DMRTB1, DMTF1, DNAJB6, DNAJB9, DNAJC10, DNAJC15, DNAJC16, DNAJC24,
DNAJC5, DNAL1, DNALI1, DOCK10, DOCK9, DPH6, DPP6, DPPA3, DPPA5, DPT, DPY19L4, DPYSL3, DRAXIN, DRC3, DSC2, DSEL, DSG1, DSN1, DTNA, DTNB, DTWD2, DUSP14, DUSP18, DVL3, E2F2,
EAF1, EBF1, ECE1, EDARADD, EDC3, EDN3, EEF2K, EEIG2, EFHC1, EFNA4, EFNA5, EGR2, EHD1, EIF2AK3, EIF2AK4, EIF3B, EIF4EBP1, EIF5, EIF5A2, EIF5AL1, ELK4, ELMOD2, ELOVL3, ELOVL6, ELOVL7,
ELP3, EML6, EMX1, ENAH, ENDOD1, ENDOU, ENPP4, ENSA, ENTPD1, ENTPD6, ENTPD7, ENY2, EOMES, EPB41L4B, EPB41L5, EPG5, EPHA4, EPHB1, EPM2AIP1, EPN3, EPPIN-WFDC6, EPS15, ERC1, ERCC1, ERGIC3,
ERICH3, ERLEC1, ERMAP, ERMN, ERO1B, ERP44, ESR1, ETS2, ETV4, ETV6, EVI2A, EXD2, EXOC1, EXOC2, EXOC3-AS1, EXOC4, EXT1, EXT2, EYA4, F2R, FAABTP, FAM114A1, FAM124A, FAM124B, FAM131B,
FAM168B, FAM171A1, FAM174B, FAM177A1, FAM185A, FAM20B, FAM219B, FAM53B, FANCI, FASTKD2, FAT3, FAT4, FAXC, FBLIM1, FBLN1, FBN1, FBXL12, FBXL20, FBXO17, FBXO27, FBXO45, FBXO48, FBXW11, FBXW2, FEM1C,
FGD4, FGF2, FGF23, FGFBP3, FIGNL1, FKTN, FLRT2, FLT1, FLVCR1, FMO2, FNBP1, FNBP1L, FNDC7, FOSB, FOXD4L3, FOXD4L6, FOXJ3, FOXL1, FOXO3, FRG2C, FRMD4A, FRMD4B, FSTL1, FSTL3, FSTL5,
FUNDC2, FUT2, FUT4, FXYD6, FYCO1, FYRD1, FZD10, FZD2, FZD3, FZD5, FZD7, GABRG2, GADL1, GAGE1, GALM, GALNT15, GALNT4, GALNT6, GALNTL6, GALR1, GAREM2, GAS7, GATAD2B, GBP4, GBP5,
GBP6, GCNA, GCSAML, GDA, GDE1, GDI1, GEMIN5, GFPT1, GFRA1, GGCX, GGT7, GID4, GID8, GIMAP8, GINS3, GIT2, GJA1, GJB4, GJC1, GK, GLCCI1, GLI3, GLRX, GNAQ, GNAT1,
GNL3L, GOLGA1, GOLGA4, GOLGA8A, GOLGA8B, GORAB, GORASP2, GOSR1, GOSR2, GPAT3, GPR12, GPR137C, GPR158, GPR68, GPX5, GRAP, GRB2, GREB1, GRHL2, GRIN2A, GRIN3A, GRIP2, GRIPAP1, GRK3, GRM6,
GRM7, GRPEL2, GRSF1, GSAP, GSE1, GSKIP, GTPBP4, H3-3B, H6PD, HAPLN1, HAUS5, HCFC1, HCFC2, HCK, HDAC2, HDAC9, HECA, HEG1, HELZ, HEMK1, HEPACAM, HEPHL1, HES2, HGF, HHEX,
HILPDA, HIPK1, HIVEP2, HK2, HKDC1, HLA-A, HLA-B, HLF, HMGA1, HMGB1, HMGCL, HMGCLL1, HNRNPA2B1, HNRNPA3, HNRNPDL, HNRNPU, HNRNPUL2, HOOK3, HORMAD2, HPCAL4, HPGD, HS3ST5, HSBP1, HSD17B11, HSDL1,
HSPA13, HTR3A, HTR3B, HTR5A, HUS1, HYCC1, HYCC2, HYOU1, IBA57, ICOS, IDH3B, IDI1, IDS, IER3IP1, IFI44L, IFNAR1, IFT22, IGDCC4, IGF1R, IGSF11, IGSF3, IKBIP, IKZF2, IL17RA, IL17RD,
IL18R1, IL1RAP, IL1RAPL1, IL23A, IL4R, IL6R, ILDR2, ILRUN, IMPG2, INPP5K, INSIG1, INSR, INTS3, INTS5, INTS6, IPCEF1, IPMK, IPO7, IPO8, IPPK, IQGAP1, IQGAP3, IQSEC1, IRAK3, IREB2,
IRF6, ISM2, ISY1, ITGAL, ITGB3, ITGB8, ITK, ITM2A, ITPK1, IVD, IVNS1ABP, JADE1, JADE3, JAKMIP3, JCAD, JMJD1C, JMY, JPH2, KANSL1, KAT14, KATNAL1, KAZN, KBTBD12, KBTBD6, KCNA1,
KCNC1, KCNC2, KCNJ12, KCNJ14, KCNK10, KCNMA1, KCNQ3, KCTD10, KCTD11, KCTD20, KDM3B, KDM4B, KDM7A, KHDRBS1, KIAA0319, KIAA0513, KIAA1328, KIAA1549, KIF1B, KIF21A, KIF3B, KIRREL3, KITLG, KLF8, KLHDC10,
KLHL21, KLHL24, KLHL31, KLHL40, KLHL42, KLHL6, KLHL8, KLHL9, KLK10, KLLN, KLRC1, KLRC2, KLRG1, KMO, KPNA4, KPNA6, KPRP, KRT38, KRT80, KSR2, KY, KYAT1, L2HGDH, LACC1, LAMB4,
LAMC1, LAMC2, LARP4B, LASP1, LBH, LCORL, LCP1, LDLR, LEPROTL1, LGALSL, LGI2, LGR4, LGR5, LHFPL3, LIF, LIG4, LILRA6, LIMD1, LIMK2, LIN54, LIN7C, LINC00598, LINC02693, LINC02694, LINC02915,
LINC03040, LIPG, LITAF, LMCD1, LMLN, LMNA, LMOD1, LONRF2, LPAR1, LPAR4, LPGAT1, LPIN2, LPP, LRAT, LRATD1, LRCH1, LRCH2, LRIF1, LRP11, LRRC4, LRRC40, LRRC49, LRRC55, LRRC58, LRRC66,
LSM5, LSM7, LSP1, LUC7L3, LURAP1L, LUZP1, LUZP2, LYRM2, LYST, MACC1, MAD2L1BP, MAFF, MAGOHB, MAN1A2, MANBA, MANEA, MAP2, MAP3K2, MAP4, MAP4K4, MAP4K5, MAP7, MAP9, MAPK4, MAPK8IP3,
MAPK9, MAPKAPK3, MARF1, MARK1, MASP1, MAT2A, MATCAP2, MATR3, MBD1, MBL2, MBNL1, MBOAT2, MCCC2, MCL1, MCM4, MCU, MDM4, MEAF6, MEAK7, MECOM, MECP2, MECR, MED12L, MED13, MED23,
MED28, MED29, MEST, METTL15, METTL8, MEX3C, MFAP3, MFAP3L, MFSD8, MGA, MGST3, MICOS10, MIEF1, MIGA1, MIIP, MIMS2, MINDY2, MIOS, MIR1915HG, MIS18A, MITF, MKS1, MLXIP, MME, MMP19,
MMUT, MN1, MOB1A, MOB1B, MOCS1, MPRIP, MPZL2, MR1, MRAP2, MRAS, MRPL42, MRPS25, MRPS27, MRPS7, MS4A10, MS4A12, MSANTD4, MSI1, MSL2, MSL3, MSN, MSX1, MTDH, MTF1, MTFR2,
MTHFD1L, MTHFR, MTMR12, MTMR6, MTMR9, MTPAP, MTR, MTSS1, MTURN, MUC21, MUC7, MXRA5, MYBBP1A, MYBL1, MYCBP, MYH15, MYLK4, MYO18A, MYO5A, MZT1, N4BP2, NAA30, NAA38, NAA50, NAALADL2,
NAB1, NABP2, NACC2, NANP, NAPG, NASP, NAT14, NAV1, NAV2, NCAM2, NCKAP1, NCKAP5, NDC1, NDFIP2, NDRG3, NDST3, NDUFA11, NDUFA5, NDUFA9, NDUFC2, NDUFS1, NECAB2, NECAP1, NECAP2, NEFL,
NEGR1, NEK1, NEK9, NF2, NFATC4, NFIB, NFKBIB, NFS1, NFYA, NHERF4, NHSL3, NICN1, NIPA2, NKPD1, NKTR, NLN, NMT2, NOL10, NOL9, NOM1, NONO, NOTCH2NLA, NOVA1, NPM3, NPRL2,
NPTX1, NPTXR, NPY2R, NR3C1, NR4A2, NR5A2, NRBP2, NREP, NRK, NRSN1, NSD1, NSD2, NSL1, NTF4, NTRK2, NUAK1, NUBPL, NUDT16, NUDT19, NUDT4, NUFIP2, NUGGC, NUMB, NUP43, NXF1,
NXN, NXT1, OAS2, OBSL1, ODF4, OLA1, OLFM3, ONECUT2, OPN3, OPN5, OPRM1, OPTN, OR51E1, OR6A2, OR7D2, ORAI2, OSBPL11, OSMR, OTUD3, OTUD4, OTUD7B, OXSR1, P2RY1, P2RY2, PABIR3,
PABPC5, PACSIN1, PAFAH1B2, PAFAH2, PAG1, PAK5, PALB2, PALM2AKAP2, PALS1, PAPOLB, PAQR7, PARD6G, PARP16, PARPBP, PATJ, PATZ1, PBX1, PCDH11X, PCDH11Y, PCDH15, PCDH17, PCDH7, PCDHA1, PCDHA10, PCDHA11,
PCDHA12, PCDHA13, PCDHA2, PCDHA3, PCDHA4, PCDHA5, PCDHA6, PCDHA7, PCDHA8, PCDHA9, PCDHAC1, PCDHAC2, PCDHB6, PCGF5, PCLO, PCSK5, PDE11A, PDE12, PDE4C, PDGFRA, PDK1, PDK3, PDLIM2, PDSS2, PDXK,
PDZK1IP1, PEA15, PEAK1, PECAM1, PEG3, PELI2, PEX13, PEX19, PFAS, PFKL, PGAM1, PGAM4, PGAP1, PGM3, PGPEP1, PGR, PGRMC2, PHACTR4, PHC3, PHF19, PHF20, PHF20L1, PHIP, PHKA2, PHLDA1,
PHLPP2, PIGR, PIK3IP1, PIK3R3, PIKFYVE, PIPOX, PITPNA, PIWIL1, PKD2, PKM, PKP2, PLA2G3, PLA2G4A, PLA2G4D, PLAAT5, PLAC4, PLD1, PLEKHA2, PLEKHA5, PLEKHF2, PLEKHG5, PLEKHM3, PLEKHO2, PLEKHS1, PLOD2,
PLP2, PLXDC1, PLXNA1, PLXNA4, PLXNB2, PMAIP1, PNMA1, PNP, PNPO, POC1B-GALNT4, POFUT1, POFUT3, POLD3, POLI, POLR2D, POMP, POMT1, POP1, POP4, POPDC1, POTEM, POU2F1, PPARA, PPARD, PPIE,
PPIL1, PPIL6, PPM1A, PPM1F, PPP1R12B, PPP1R15B, PPP1R3B, PPP1R3C, PPP1R8, PPP2R5A, PPP3R1, PPP4R3B, PPP6C, PRAMEF18, PRAMEF19, PRCP, PRDM10, PRDM15, PRDX6, PREPL, PRICKLE2, PRKAA2, PRKAR1A, PRKCA, PRKCI,
PRKX, PRLR, PRNP, PRORP, PROS1, PROSER1, PRR11, PRR14L, PRR23C, PRRC1, PRRC2C, PRRT4, PRTFDC1, PRUNE2, PSG6, PSMC2, PTAR1, PTCD1, PTCHD4, PTGER3, PTGR2, PTGS2, PTPN11, PTPN5, PTPN9,
PTPRJ, PTPRQ, PURB, PVR, PXMP4, QKI, QTMAN, RAB11FIP3, RAB11FIP4, RAB1A, RAB27B, RAB31, RAB36, RAB3B, RAB3IP, RABEP1, RABIF, RAG1, RALGAPA2, RAMAC, RANBP10, RANGRF, RAP1GAP2, RAPGEF4, RASA4,
RASL10B, RASL11B, RASL12, RASSF2, RAVER2, RAX, RBM14, RBM20, RBM41, RBM7, RBMS3, RBPJ, RBSN, RC3H1, RCAN1, RCAN2, RCCD1, RCHY1, RCOR3, RDH10, REEP1, REG4, RELB, REPS2, RERE,
RERG, REST, RET, RETREG3, REXO1L1P, RFC1, RFC5, RFK, RFNG, RGL1, RGMB, RGPD3, RGPD4, RGPD5, RGPD6, RGPD8, RGS16, RGS4, RGS7BP, RHBDL3, RHEX, RHOBTB2, RIBC1, RIMKLB, RIN2,
RIOX2, RIPK1, RLIM, RMDN1, RNASEL, RND2, RNF114, RNF125, RNF135, RNF141, RNF144B, RNF146, RNF152, RNF169, RNF20, RNF213, RNF4, RNF8, ROCK2, RPAIN, RPH3A, RPL10, RPL28, RPL31, RPP30,
RPUSD4, RREB1, RRM2, RRP15, RRP7A, RSAD2, RSBN1, RSL1D1, RTCA, RTF1, RTL6, RUBCN, RUFY3, RXRA, RXRB, RYBP, RYK, S100A2, S100PBP, S1PR3, S1PR5, SACK1D, SAMD12, SAMD4A, SAMD5,
SAMD8, SAMD9, SAMTOR, SAP18, SAP30L, SAR1B, SARM1, SAXO2, SAYSD1, SBF1, SCAF8, SCAI, SCN1A, SCN2A, SCN3A, SCRN1, SDK1, SDR16C5, SEC11A, SEC14L5, SEC16A, SEC24B, SEC31B, SEC61A1, SELE,
SELENOI, SELENOK, SELENOS, SELENOT, SELPLG, SEMA4B, SEMA5A, SEMA6B, SENP5, SENP6, SEPHS2, SEPSECS, SEPTIN10, SEPTIN2, SERBP1, SERINC5, SERPINA1, SERPINB13, SERTAD2, SERTM1, SESTD1, SETBP1, SETD7, SEZ6L, SFMBT1,
SFMBT2, SGCG, SGMS2, SH3BGRL2, SH3BP5, SH3BP5L, SH3D19, SH3KBP1, SH3TC2, SHCBP1, SHISA9, SHPK, SHROOM3, SHROOM4, SIAH3, SIGLEC10, SIGLEC11, SIGLEC8, SIK3, SIMC1, SIPA1L3, SIRAL1, SIRAL2, SIRT1, SIRT5,
SKA3, SKIDA1, SLAIN2, SLC12A3, SLC12A7, SLC16A12, SLC17A4, SLC17A6, SLC18A1, SLC18A2, SLC18B1, SLC1A1, SLC24A2, SLC24A4, SLC25A15, SLC25A32, SLC25A36, SLC25A44, SLC25A45, SLC25A53, SLC26A2, SLC2A12, SLC2A3, SLC2A4RG, SLC30A4,
SLC33A1, SLC35A5, SLC35B4, SLC35D1, SLC35D2, SLC35E2A, SLC35E2B, SLC35F1, SLC35G1, SLC38A12, SLC38A2, SLC39A14, SLC39A2, SLC41A1, SLC41A2, SLC44A5, SLC46A1, SLC49A4, SLC4A4, SLC5A3, SLC60A1, SLC6A4, SLC7A14, SLC7A6, SLC8A1,
SLCO1A2, SLCO3A1, SMAD4, SMAD9, SMAGP, SMAP1, SMARCB1, SMARCD1, SMC1A, SMC5, SMCHD1, SMIM12, SMIM7, SMYD4, SNTB2, SNX1, SNX18, SNX20, SNX27, SNX29, SNX30, SOCS4, SON, SORCS3, SORL1,
SORT1, SOWAHA, SOX10, SOX13, SOX2, SOX9, SP1, SP4, SPAG9, SPART, SPATA6, SPIN3, SPIN4, SPIRE2, SPN, SPOCK2, SPRING1, SPTB, SRD5A1, SREK1IP1, SRRM1, SRSF1, SRSF8, SSH1, SSPN,
SSR1, SSTR3, ST8SIA1, STAMBP, STAT1, STAT3, STAU1, STEAP3, STK24, STK33, STK35, STK4, STMP1, STON1, STPG1, STRIP2, STRN, STX16, STX7, STXBP4, STXBP5, SUDS3, SUGP2, SULT1A3, SULT1A4,
SUMO1, SUN2, SURF6, SUSD6, SV2B, SYN2, SYNCRIP, SYNJ2, SYNJ2BP, SYNPO2, SYT11, SYT2, SYT6, SYTL2, TAB3, TADA2B, TAF11, TANC2, TAOK1, TARDBP, TATDN2, TBX19, TBX21, TC2N, TCEANC2,
TCTA, TDG, TDRD1, TDRD10, TDRD6, TECPR2, TENM1, TENT4A, TENT4B, TENT5A, TENT5C, TERF2, TET2, TEX22, TFCP2L1, TFDP2, TFRC, THAP2, THBD, THBS2, THEMIS, THRB, TIFAB, TIGAR, TIGD6,
TIMM22, TIMM8A, TIPE3, TK2, TLCD2, TLCD4, TLR10, TLR6, TMBIM4, TMED1, TMEM119, TMEM121B, TMEM130, TMEM132E-DT, TMEM134, TMEM135, TMEM151B, TMEM164, TMEM167A, TMEM174, TMEM200B, TMEM230, TMEM236, TMEM25, TMEM255A,
TMEM267, TMEM39A, TMEM47, TMEM50A, TMEM53, TMEM65, TMEM86A, TMIGD1, TMOD1, TMPRSS11B, TMT1A, TMX3, TNFAIP1, TNFRSF1B, TNFSF15, TNIK, TNKS, TNNI1, TNPO1, TNRC6B, TNRC6C, TNS1, TOR1AIP2, TP53AIP1, TP53INP2,
TPD52, TPH2, TPM3, TPRG1L, TPST1, TPT1, TRAK1, TRAM2, TRAPPC13, TRAPPC2, TRAPPC8, TRAT1, TRERF1, TRIB3, TRIM13, TRIM29, TRIM4, TRIM45, TRIM59, TRIM63, TRIM68, TRIQK, TRMT9B, TRPA1, TRPM8,
TSC22D1, TSEN2, TSG101, TSPAN12, TSPAN14, TSPAN6, TSPYL4, TSPYL5, TSR1, TTC17, TTC28, TTC32, TTC33, TTC39C, TTC7A, TTC9, TTF2, TTYH3, TVP23C, TXNDC15, TXNDC16, TXNRD1, TYRP1, U2SURP, UBAC2,
UBE2B, UBE2D3, UBE2D4, UBE2G1, UBE2K, UBE2L6, UBE2Q1, UBE2V2, UBE3A, UBE3B, UBE3C, UBE3D, UBE4A, UBTD2, UBXN2A, UBXN8, UCHL5, UCK2, UFL1, UFM1, UGGT1, UHMK1, ULBP1, ULK2, UNC119B,
UNC45B, URB1, URM1, USP14, USP3, USP36, USP46, USP51, USP53, UTP20, UTRN, VAPB, VAX1, VBP1, VCP, VEZF1, VEZT, VGLL3, VPS13C, VPS41, VPS4A, VSIG10, VTI1A, WARS2, WASF2,
WASF3, WBP1L, WDCP, WDHD1, WDR12, WDR33, WDR5B, WDR7, WDR72, WDR76, WEE1, WFDC1, WFDC5, WIPF2, WNK1, WNT8B, WSCD1, WSCD2, WTAP, WWC1, XDH, XG, XK, XKR9, XPO4,
XRCC3, XRRA1, YAP1, YBEY, YIPF5, YIPF6, YOD1, YPEL2, YY1, YY2, ZBTB1, ZBTB11, ZBTB41, ZBTB43, ZC2HC1A, ZC3H11D, ZC3H13, ZC3H6, ZC3H7A, ZC3HAV1, ZCCHC10, ZDHHC15, ZDHHC20, ZDHHC21, ZDHHC23,
ZDHHC3, ZFHX4, ZFP3, ZFP30, ZFP37, ZFP91, ZFR, ZFYVE26, ZFYVE9, ZHX2, ZKSCAN1, ZKSCAN2, ZKSCAN5, ZKSCAN8, ZMAT1, ZMAT3, ZMIZ2, ZMYM3, ZNF10, ZNF135, ZNF175, ZNF182, ZNF236, ZNF248, ZNF250,
ZNF275, ZNF280C, ZNF280D, ZNF286A, ZNF300, ZNF317, ZNF320, ZNF326, ZNF347, ZNF365, ZNF37A, ZNF395, ZNF398, ZNF41, ZNF417, ZNF425, ZNF430, ZNF488, ZNF493, ZNF502, ZNF512B, ZNF516, ZNF528, ZNF548, ZNF555,
ZNF557, ZNF605, ZNF618, ZNF623, ZNF654, ZNF664, ZNF670, ZNF674, ZNF678, ZNF681, ZNF689, ZNF695, ZNF701, ZNF704, ZNF709, ZNF737, ZNF766, ZNF791, ZNF793, ZRANB2, ZSCAN29, ZSCAN9, ZSWIM1, ZXDA
